# adult CSD interneuron

Organism: Drosophila melanogaster
Source: Alliance of Genome Resources curated wild-type expression

Large serotonergic interneuron of the adult brain whose cell body is located close to the antennal lobe. Its dendrites innervate the ipsilateral antennal lobe (Roy et al., 2007), then it joins the medial antennal lobe tract, branching out to innervate the ipsilateral mushroom body calyx, lateral horn and the superior neuropils (Roy et al., 2007, Tanaka et al., 2012). It crosses the midline, innervating the same higher brain regions on the contralateral side, then follows the contralateral medial antennal lobe tract to the contralateral antennal lobe (Roy et al., 2007, Tanaka et al., 2012). It innervates all contralateral antennal lobe glomeruli with a non-glomerular pattern (Tanaka et al., 2012). It receives mixed input and output in all contralateral innervation regions, except for the antler, which is an input region (Coates et al., 2020). The ipsilateral antennal lobe is also an input region (Coates et al., 2020). In the contralateral antennal lobe it is synapsed to and by dense ABAF and patchy local neurons, as well as projection neurons (PNs), and has particularly strong input from DM5 uniglomerular PNs (Coates et al., 2020). It also receives input from SIMPAL neurons in the contralateral antennal lobe (Coates et al., 2020). In the lateral horn it receives input from all three main types of neuron (LHIN, LHON and LHLN) and outputs to LHLNs and LHONs (Coates et al., 2020). In the antler it receives input from a subset of bilaterally projecting wind sensitive wedge projection neurons (Coates et al., 2020). There is one of these cells per hemisphere, which is modified from its larval form during the pupal stage (Roy et al., 2007).

Genes expressed here (2):
- EcR (Ecdysone receptor): (pharate adult stage P11(i), immunohistochemistry) PMID:17958902; (prepupal stage P1, immunohistochemistry) PMID:17958902; 29 more
- SerT (Serotonin transporter): (adult stage, RNA in situ) PMID:21314480; (adult stage, immunohistochemistry) PMID:21314480

Identifier: FBbt:00007405
Synonyms: adult contralaterally innervating serotonin immunoreactive deutocerebral interneuron; adult CSD; adult CSD neuron; adult CSDn; adult IP1-1; adult serotonergic IP1 neuron 1
Parent terms: is a adult mushroom body modulatory input neuron; is a adult lateral horn neuron; is a adult serotonergic neuron; part of adult brain
